# Type 2 diabetes mellitus

Organism: Homo sapiens
Source: Enrichr library BioPlanet 2019
Set type: genes taking part in a curated pathway
Resource: https://tripod.nih.gov/bioplanet/

Genes (50):
SOCS1 ABCC8 INS GCK INSR MAPK8 GK KCNJ11 CACNA1E SURF1 HK1 PIK3CA CACNA1D PKM CACNA1G ADIPOQ PRKCE PIK3CB SOCS2 IRS4 PKLR HK3 SOCS3 PIK3R2 IRS2
TNF IRS1 MAPK1 CACNA1B PIK3R5 PIK3R1 MAFA MAPK3 PIK3R3 IKBKB HK2 PIK3CG MAPK9 MTOR PRKCZ SOCS4 SLC2A2 MAPK10 PDX1 PRKCD CACNA1A INS-IGF2 CACNA1C PIK3CD SLC2A4
